immunodeficiency 108
Homo sapiens, Rat Genome Database disease ontology annotations

A primary immunodeficiency disease that is characterized mainly by autoinflammation, often manifest as onset of recurrent episodes of abdominal pain associated with fever and elevated inflammatory markers around adolescence and that has material basis in homozygous mutation in the CEBPE gene on chromosome 14q11.

Identifier: DOID:0061077
Synonyms: IMD108; immunodeficiency-108 with autoinflammation; Pelger-Huet-like anomaly and episodic fever with abdominal pain
Parent terms: is a autosomal recessive disease; is a primary immunodeficiency disease; is a Fever; is a Abdominal Pain; is a leukocyte disease
Evidence codes: IAGP association of genotype and phenotype

Genes annotated directly (1):
- CEBPE (CCAAT enhancer binding protein epsilon): IAGP from ClinVar; IAGP from OMIM
